Organism: Canis lupus familiaris
Source: Gene Ontology annotations
Aspect: biological process
Evidence codes: IBA biological aspect of ancestor; IEA electronic annotation

Genes annotated directly (1):
- FOXP2 (forkhead box P2): involved in, IBA

Genes annotated directly: involved in, IEA (6):
BMP4 ENG NPR2 SMO STRA6 TFAP2B

Further genes annotated to more specific terms (5):
- EFEMP2 (EGF containing fibulin extracellular matrix protein 2)
- MYLK (myosin light chain kinase)
- OSR1 (odd-skipped related transcription factor 1)
- PKD2 (polycystin 2, transient receptor potential cation channel)
- PROX1 (prospero homeobox 1)

GO term: smooth muscle tissue development
The process whose specific outcome is the progression of smooth muscle over time, from its formation to the mature structure.
Identifier: GO:0048745
Parent terms: is a muscle tissue development
Child terms with annotated genes: aorta smooth muscle tissue morphogenesis (3); kidney smooth muscle tissue development (2)
